PET9
Saccharomyces cerevisiae, YeastEnrichr library PPI Hubs BioGRID 2018

Set type: interaction partners of the named gene

Genes (91):
AAC1, ADH3, AIM4, ATP4, BCY1, BFR1, BRE5, BXI1, CCP1, COB, COQ9, COR1, COX12, COX13, COX2, COX4, COX5A, COX6, COX9, CYC1, CYT1, DHH1, DIC1, DLD1, DSN1,
ENO1, ESC1, FMP10, FSF1, GCN1, GCN3, GGC1, GIS2, HEM15, HOG1, HSP82, KAP104, KAP123, KSP1, LAS1, MIC60, MIR1, MLP2, MMM1, MSS51, NDE1, NSG1, NUC1, OM14, ORC1,
OTU1, PAM16, PIC2, PMP1, PMR1, POR1, PUF3, QCR10, QCR2, QCR7, RCF1, RIP1, RPL16A, RPN1, RPN10, RPN11, RPT5, RVB1, SAM50, SBP1, SCO2, SDH2, SEC22, SEC27, SKP1,
SSA1, SSB2, SSC1, SUP35, TIM17, TIM23, TIM44, TIM50, TMA108, TMA46, TOM1, UBC, UBP3, URN1, VID30, YPT7
